Organism: Homo sapiens
Source: Harmonizome dataset GO Biological Process Annotations 2025
Set type: biological process
Association: gene-biological process associations from curated gene annotations
Measurement: association by literature curation

Genes (18):
TRIOBP EPS8 TWF2 ADD3 VIL1 SCIN ADD2 AVIL CAPZA2 FLII CAPZA1 NCAPG VILL GSN TWF1 SVIL CAPZA3 ADD1

Gene set: barbed-end actin filament capping
The binding of a protein or protein complex to the barbed (or plus) end of an actin filament, thus preventing the addition, exchange or removal of further actin subunits. (Gene Ontology, GO_0051016)
Link: http://amigo.geneontology.org/amigo/term/GO:0051016
